Organism: Homo sapiens
Source: MSigDB 2026.2.Hs, GO biological process

Members (25):
SUSD4 C4BPB C1QA C1QB CR1L IGHG1 C1QC TREM2 C3 IGHA1 C1S CR2 IGHG3 IGHE CR1 C4A CD46 IGHD C4BPA C1R IGHG2 IGHG4 C2 C5 IGHA2

Gene set: GOBP_COMPLEMENT_ACTIVATION_CLASSICAL_PATHWAY
complement activation, classical pathway
Exact source: GO:0006958
